G protein activity
Schizosaccharomyces pombe, Gene Ontology annotations

A molecular function regulator that cycles between active GTP-bound and inactive GDP-bound states. In its active state, binds to a variety of effector proteins to regulate cellular processes. Intrinsic GTPase activity returns the G protein to its GDP-bound state. The return to the GDP-bound state can be accelerated by the action of a GTPase-activating protein (GAP).

Identifier: GO:0003925
Synonyms: signaling G protein activity
Parent terms: is a GTPase activity; is a molecular function regulator activity
Aspect: molecular function
Evidence codes: IBA biological aspect of ancestor; IEA electronic annotation; ISO sequence orthology

Genes annotated directly (3):
- sar1 (Arf family GTPase SAR1): enables, ISO
- gpa2 (heterotrimeric G protein alpha-2 subunit Gpa2): enables, IBA
- gpa1 (G-protein alpha subunit): enables, IBA

Genes annotated directly: enables, IEA (8):
- cdc42 (Rho family GTPase Cdc42)
- rho5 (Rho family GTPase Rho5)
- rho4 (Rho family GTPase Rho4)
- rho1 (Rho family GTPase Rho1)
- ras1 (GTPase Ras1)
- arf1 (ADP-ribosylation factor-like protein Arf1)
- rho3 (Rho family GTPase Rho3)
- rho2 (Rho family GTPase Rho2)
